Organism: Homo sapiens
Source: Enrichr library ARCHS4 IDG Coexp
Set type: genes whose expression correlates most with the named gene across public RNA-seq samples
Resource: http://amp.pharm.mssm.edu/archs4

Genes (299):
ADD1, P2RY8, BCL9L, EXOC7, XAB2, UBA1, STK25, HNRNPUL2-BSCL2, ESYT1, INPPL1, DPP7, ERGIC1, NOMO1, PGAP3, TMEM184B, SH3BP1, INTS1, ZC3H7B, KLF16, ANKRD52, FLII, OS9, SZRD1, POLRMT, PRRC2A,
BAG6, NDOR1, ARHGDIA, PIM3, SMPD4, TMEM214, AKT1, HM13, LZTS2, FGFRL1, DVL1, RUSF1, CCDC97, RHOT2, RPS6KA4, BTBD2, MAN1B1, INO80E, CHTF8, EEF2, CIC, SREBF1, PLXND1, TTLL12, WDR6,
GLYR1, DNM2, FURIN, PNPLA6, ZYX, GRN, SH2B2, PTBP1, SLC25A6, SDF4, SYVN1, ZNF865, BMP1, GCN1, KHNYN, PPP1R12C, ANXA11, NFE2L1, FAM234A, GAK, TSPAN17, ATP13A1, SART1, PSMD3, PLXNB2,
TMEM94, OGFR, SLC38A10, ZNF512B, TAOK2, STUB1, MAPKAPK2, CHPF, RFNG, POM121, UPF1, ATXN2L, GALNT2, USP5, ACADVL, USF2, OGDH, TMEM129, MINK1, TRPC4AP, STK11IP, TRADD, SCAP, TNFRSF1A, MGAT4B,
MBOAT7, VAC14, MOGS, ANAPC2, SHC1, PTPA, PCYT2, STK11, SLC4A2, SEC16A, ERF, TELO2, SENP3, NCOR2, PIK3R2, SELENON, LASP1, SLC2A4RG, LRP10, HSF1, TLN1, PNPLA2, DHX38, ALDH4A1, CSK,
SCAF1, INF2, PACS1, E2F4, SMARCD2, SLC25A1, FPGS, SLC10A3, BSG, CLCN7, HDAC10, PES1, PI4KB, EIF4G1, FBXW5, TPCN1, AKT1S1, RNF40, LDB1, ESRRA, TKT, RP11-343C2.11, RNPEPL1, DAPK3, UBTF,
CTDSP2, NACC1, HNRNPUL1, USP21, PTPN23, TEX261, SBF1, ADAM15, RAVER1, RAB35, SORBS3, RAB5C, PPP4C, GNAI2, CYB5R3, FASTK, VARS1, CNOT3, CIZ1, ISY1-RAB43, ZNF768, WDR81, TRAF7, FZR1, EGLN2,
GRINA, CAPN1, USP19, TMEM259, CAPN15, REXO1, ABL1, SLC52A2, MGAT1, CPTP, CLPTM1, RRBP1, ELOVL1, ATXN7L3, SLC35A4, MYO1C, WDTC1, ARFGAP1, CLUH, HDLBP, CANT1, RALY, MAP3K11, TSPAN4, CCDC71,
U2AF2, UNC93B1, GANAB, IRAK1, BAX, SUPT6H, TPD52L2, CDK16, CAPNS1, TBC1D9B, CHMP1A, RAB1B, MAF1, CLASRP, POR, CARM1, WWP2, CENPB, VPS37C, MED16, PIEZO1, PCNX3, SMG5, GTF3C1, MXD4,
SND1, ABHD16B, MAZ, NPEPL1, PGAP6, PBX2, IMPDH1, ZDHHC5, RHOC, SEPTIN9, SURF4, IRF2BP1, LAMB2, RELA, GNB2, EDC4, RABL6, YKT6, CCAR2, WDR1, TMEM250, P4HB, PXN, TRIM28, SCRIB,
SSH3, MYH9, NDST1, UBTD1, SHKBP1, PKN1, GAA, ARF5, SLC39A7, PPP6R1, SGSH, DLST, NOP9, AP1B1, PACSIN2, CRTAP, GBF1, SCYL1, ZDHHC7, SBNO2, BCAR1, AP5Z1, SEC61A1, ARAF, APH1A,
NR1H2, BLTP2, STRN4, CORO1B, DVL3, FBRS, RNPEP, EMD, NELFB, PRR12, TFE3, NCLN, ZBTB7B, LMF2, KDM5C, PRKCSH, NUCB1, SKIC2, CNOT12, CTDSP1, SH3BP5L, TP53I13, PRKACA, MED15

Gene set: PSKH1 IDG kinase ARCHS4 coexpression
